Disease: Aortic valve sclerosis
Species: Homo sapiens
Database: DisGeNET, all sources
UMLS: C1455780
Class: Disease or Syndrome

Score below 0.1, mostly text-mined (18):
AGER BMP4 CRK CRP MAPK14 ESR1 NTF3 MAPK1 S100A1 S100B SPP1 AIMP2 FGF23 NOG GRAP2 AHSA1 RNF19A POLDIP2
